Set: Motion Sickness
Species: Homo sapiens
Database: Harmonizome dataset DisGeNET Gene-Disease Associations
Description: OMIM mapping confirmed by DO. [SN]. (Human Disease Ontology, DOID_2951)
Link: https://www.disgenet.org/browser/0/1/0/C0026603
Set type: disease
Association: gene-disease associations curated from genetic association studies
Measurement: genetic association by data aggregation from genome-wide association and other genetic association studies

Genes (25):
- AUTS2 (activator of transcription and developmental regulator AUTS2)
- CELF2 (CUGBP Elav-like family member 2)
- CNR1 (cannabinoid receptor 1)
- CNR2 (cannabinoid receptor 2)
- COPE (coat protein complex I subunit epsilon)
- CPNE4 (copine 4)
- CREB1 (cAMP responsive element binding protein 1)
- EFHD2 (EF-hand domain family member D2)
- GHSR (growth hormone secretagogue receptor)
- GPD2 (glycerol-3-phosphate dehydrogenase 2)
- HNMT (histamine N-methyltransferase)
- HOXB3 (homeobox B3)
- HOXD3 (homeobox D3)
- HRH1 (histamine receptor H1)
- LRP1B (LDL receptor related protein 1B)
- MAP2K5 (mitogen-activated protein kinase kinase 5)
- MAPK3 (mitogen-activated protein kinase 3)
- NLGN1 (neuroligin 1)
- PDZRN4 (PDZ domain containing ring finger 4)
- POU6F2 (POU class 6 homeobox 2)
- PRDM16 (PR/SET domain 16)
- SDK1 (sidekick cell adhesion molecule 1)
- SMS (spermine synthase)
- ST18 (ST18 C2H2C-type zinc finger transcription factor)
- TRPV1 (transient receptor potential cation channel subfamily V member 1)
